Organism: Candida parapsilosis CDC317
Source: Gene Ontology annotations
Aspect: cellular component
Evidence codes: IEA electronic annotation

Genes annotated directly: located in, IEA (22):
CKA1, CLB2, CPAR2_101930, CPAR2_104410, CPAR2_206590, CPAR2_209180, CPAR2_406030, CPAR2_407450, CPAR2_502780, ESC4, HDA1, HST3, LIG4, MEC1, MEC3, MEX67, NSA1, PIF1, RCK2, RCY1, RPS28B, SMC2

Further genes annotated to more specific terms (6):
CDC54, CPAR2_201750, CPAR2_212200, NUC1, RPP2B, TBP1

GO term: nucleolus
A small, dense body one or more of which are present in the nucleus of eukaryotic cells. It is rich in RNA and protein, is not bounded by a limiting membrane, and is not seen during mitosis. Its prime function is the transcription of the nucleolar DNA into 45S ribosomal-precursor RNA, the processing of this RNA into 5.8S, 18S, and 28S components of ribosomal RNA, and the association of these components with 5S RNA and proteins synthesized outside the nucleolus. This association results in the formation of ribonucleoprotein precursors; these pass into the cytoplasm and mature into the 40S and 60S subunits of the ribosome.
Identifier: GO:0005730
Parent terms: is a intracellular membraneless organelle; part of nuclear lumen
Child terms with annotated genes: RNA polymerase I transcription regulator complex (2); nucleolar ribonuclease P complex (1); RNA polymerase I complex (2); nucleolar chromatin (1)
